GAA (Homo sapiens): relations recorded in curated interaction databases

GAA interacts with ADAM10 (BioGRID) [PMID 33961781]; ATP5IF1 (BioGRID) [PMID 26344197]; B3GAT3 (IntAct/BioGRID) [PMID 28514442, 33961781]; B4GALNT3 (IntAct/BioGRID) [PMID 28514442, 33961781]; B4GALT1 (IntAct/BioGRID) [PMID 28514442, 33961781]; B4GALT7 (IntAct/BioGRID) [PMID 28514442, 33961781]; BCAR1 (BioGRID) [PMID 33001583]; CALU (BioGRID) [PMID 22939629]; CANX (BioGRID) [PMID 33961781]; CDH2 (BioGRID) [PMID 22939629]; CHID1 (BioGRID) [PMID 26344197]; CHPF2 (BioGRID) [PMID 33961781]; CHST12 (BioGRID) [PMID 33961781]; CHST14 (BioGRID) [PMID 33961781]; CLGN (BioGRID) [PMID 33961781]; CLN6 (BioGRID) [PMID 33961781]; CNPY3 (BioGRID) [PMID 33961781]; CNTNAP3 (BioGRID) [PMID 33961781]; CNTNAP3B (IntAct/BioGRID) [PMID 28514442, 33961781]; CPEB2 (BioGRID) [PMID 22157746]; CREBBP (BioGRID) [PMID 32238831]; CRLF1 (BioGRID) [PMID 33961781]; DCBLD2 (BioGRID) [PMID 33961781]; DHFR2 (IntAct/BioGRID) [PMID 28514442, 33961781]; DNAJC11 (BioGRID) [PMID 33961781].
GAA interacts with DNAJC16 (BioGRID) [PMID 33961781]; DYNC1LI2 (BioGRID) [PMID 30217970]; ENTPD6 (BioGRID) [PMID 33961781]; ENTPD7 (IntAct/BioGRID) [PMID 28514442, 33961781]; EP300 (BioGRID) [PMID 21988832]; ESD (BioGRID) [PMID 26344197]; ESR2 (BioGRID) [PMID 29509190]; EXT1 (IntAct/BioGRID) [PMID 28514442, 33961781]; EXT2 (BioGRID) [PMID 33961781]; FBXO2 (BioGRID) [PMID 33961781]; FBXO6 (BioGRID) [PMID 22268729]; FOXI2 (IntAct/BioGRID) [PMID 25609649]; GALNT4 (IntAct/BioGRID) [PMID 28514442, 33961781]; GALNT7 (IntAct/BioGRID) [PMID 28514442]; GANAB (BioGRID) [PMID 33961781]; GOT1 (BioGRID) [PMID 26344197]; HIVEP1 (BioGRID) [PMID 21988832]; HLA-A (IntAct) [PMID 34591642]; HLA-C (BioGRID) [PMID 33961781]; HNRNPK (BioGRID) [PMID 22939629]; HSPA5 (BioGRID) [PMID 33961781]; HSPA8 (BioGRID) [PMID 32687490]; HSPA9 (BioGRID) [PMID 26344197]; HSPG2 (BioGRID) [PMID 33961781]; HYAL2 (BioGRID) [PMID 33961781].
GAA interacts with IGF2R (BioGRID) [PMID 33961781]; ILF3 (BioGRID) [PMID 22939629]; ITGAV (BioGRID) [PMID 33961781]; JAG2 (BioGRID) [PMID 33961781]; KDELR2 (BioGRID) [PMID 33961781]; LARGE1 (IntAct/BioGRID) [PMID 28514442]; LARGE2 (BioGRID) [PMID 33961781]; LDHA (BioGRID) [PMID 26344197]; LDHB (BioGRID) [PMID 26344197]; LMAN2L (BioGRID) [PMID 33961781]; LMBR1L (BioGRID) [PMID 31073040]; LRFN3 (BioGRID) [PMID 33961781]; LRIG2 (BioGRID) [PMID 33961781]; LRRC24 (IntAct/BioGRID) [PMID 28514442, 33961781]; MAN1B1 (BioGRID) [PMID 33961781]; MAN2A1 (BioGRID) [PMID 33961781]; MAN2A2 (IntAct/BioGRID) [PMID 28514442, 33961781]; MANEAL (IntAct/BioGRID) [PMID 28514442, 33961781]; MBTPS1 (BioGRID) [PMID 33961781]; METRN (BioGRID) [PMID 33961781]; METRNL (BioGRID) [PMID 33961781]; MFGE8 (BioGRID) [PMID 33961781]; MGAT5 (BioGRID) [PMID 33961781]; MRPL9 (BioGRID) [PMID 26344197]; MSMO1 (BioGRID) [PMID 33961781].
GAA interacts with MTHFD1 (BioGRID) [PMID 22939629]; NCF1 (BioGRID/HPRD) [PMID 16052631]; NDUFA11 (BioGRID) [PMID 33961781]; NOMO1 (BioGRID) [PMID 33961781]; NTRK1 (BioGRID) [PMID 25921289]; NUMBL (BioGRID) [PMID 21988832]; NXPH4 (BioGRID) [PMID 33961781]; PAM (IntAct/BioGRID) [PMID 28514442, 33961781]; PARD3B (BioGRID) [PMID 30217970]; PARL (BioGRID) [PMID 33961781]; PDLIM7 (IntAct) [PMID 28514442]; PLD6 (BioGRID) [PMID 33961781]; PMPCA (BioGRID) [PMID 26344197]; POGLUT1 (IntAct/BioGRID) [PMID 28514442, 33961781]; POGLUT2 (BioGRID) [PMID 33961781]; POMGNT2 (BioGRID) [PMID 33961781]; PPOX (BioGRID) [PMID 33961781]; RAB2A (BioGRID) [PMID 34133714]; RDH13 (BioGRID) [PMID 33961781]; ROR2 (BioGRID) [PMID 33961781]; RPL23 (BioGRID) [PMID 33961781]; SEMA6B (BioGRID) [PMID 33961781]; SGCB (BioGRID) [PMID 33961781]; SH2D3C (IntAct/BioGRID) [PMID 31980649]; SH3GLB2 (BioGRID) [PMID 30217970].
GAA interacts with SLC25A4 (BioGRID) [PMID 33961781]; SLC25A6 (IntAct/BioGRID) [PMID 28514442]; SLC38A10 (BioGRID) [PMID 33961781]; SMAD4 (BioGRID) [PMID 31932471]; SPRTN (BioGRID) [PMID 33567341]; STAT2 (IntAct/BioGRID) [PMID 21988832]; SYNCRIP (BioGRID) [PMID 22939629]; TMCO1 (BioGRID) [PMID 33961781]; TMEM132A (IntAct/BioGRID) [PMID 28514442, 33961781]; TMEM192 (BioGRID) [PMID 33545068]; TMEM39A (IntAct/BioGRID) [PMID 28514442]; TMPRSS4 (BioGRID) [PMID 34709727]; TP53 (BioGRID) [PMID 32807901]; TRIM67 (BioGRID) [PMID 36215168]; UQCRFS1 (BioGRID) [PMID 26344197]; ZRANB1 (BioGRID) [PMID 35944360].